CUT domain
Homo sapiens, Harmonizome dataset InterPro Predicted Protein Domain Annotations

Link: https://www.ebi.ac.uk/interpro/entry/IPR003350
Set type: protein domain
Association: protein-protein domain associations by sequence similarity to domain signatures
Measurement: association by computational motif search

Genes (7):
- CUX1 (cut like homeobox 1)
- CUX2 (cut like homeobox 2)
- ONECUT1 (one cut homeobox 1)
- ONECUT2 (one cut homeobox 2)
- ONECUT3 (one cut homeobox 3)
- SATB1 (SATB homeobox 1)
- SATB2 (SATB homeobox 2)
